Organism: Caenorhabditis elegans
Source: WormEnrichr library Anatomic Associations WormBase 2018
Set type: genes associated with an anatomical structure

Genes (9):
cho-1 unc-8 unc-9 kal-1 unc-55 dbl-1 angl-1 unc-3 unc-17

Gene set: PDB(WBbt:0004385)
